Organism: Mus musculus
Source: TransmiR v3, ChIP-seq

Level 1: binding at a predicted promoter (39):
- mmu-let-7g
- mmu-mir-101c
- mmu-mir-103-2
- mmu-mir-106b
- mmu-mir-1195
- mmu-mir-126b
- mmu-mir-187
- mmu-mir-192
- mmu-mir-1932
- mmu-mir-194-2
- mmu-mir-203b
- mmu-mir-25
- mmu-mir-28a
- mmu-mir-29b-2
- mmu-mir-29c
- mmu-mir-3079
- mmu-mir-3968
- mmu-mir-5615-2
- mmu-mir-5620
- mmu-mir-5621
- mmu-mir-6236
- mmu-mir-6349
- mmu-mir-6374
- mmu-mir-6390
- mmu-mir-6539
- mmu-mir-6909
- mmu-mir-6955
- mmu-mir-6987
- mmu-mir-7001
- mmu-mir-7004
- mmu-mir-7031
- mmu-mir-7034
- mmu-mir-7240
- mmu-mir-7650
- mmu-mir-7657
- mmu-mir-7682
- mmu-mir-8097
- mmu-mir-8120
- mmu-mir-93

Level 2: binding at a promoter supported by high-throughput data (15):
- mmu-mir-6930
- mmu-mir-7019
- mmu-mir-8107
- mmu-mir-6398
- mmu-mir-3473e
- mmu-mir-5104
- mmu-mir-6371
- mmu-mir-3095
- mmu-mir-677
- mmu-mir-3103
- mmu-mir-203
- mmu-mir-6972
- mmu-mir-7011
- mmu-mir-6940
- mmu-mir-1968

Transcription factor: Hnf4g (hepatocyte nuclear factor 4, gamma)
